Gene list: MP_ABNORMAL_HIPPOCAMPAL_MOSSY_FIBER_INFRAPYRAMIDAL_BUNDLE_MORPHOLOGY
Species: Mus musculus
Database: MSigDB 2026.2.Mm, Mammalian Phenotype Ontology
Description: any structural anomaly of the subset of mossy fibers that innervate at the proximal-most parts of the infrapyramidal region of CA3c
Exact source: MP:0014745

Members (8):
Dcx, Lnx1, Lyst, Mical1, Plxna3, Sema6b, St8sia2, Ywhaz
